Organism: Homo sapiens
Source: Harmonizome dataset GO Biological Process Annotations 2025
Set type: biological process
Association: gene-biological process associations from curated gene annotations
Measurement: association by literature curation

Genes (35):
- AMPH (amphiphysin)
- AP2B1 (adaptor related protein complex 2 subunit beta 1)
- AP2M1 (adaptor related protein complex 2 subunit mu 1)
- AP2S1 (adaptor related protein complex 2 subunit sigma 1)
- AP3B2 (adaptor related protein complex 3 subunit beta 2)
- AP3D1 (adaptor related protein complex 3 subunit delta 1)
- AP3M2 (adaptor related protein complex 3 subunit mu 2)
- AP3S1 (adaptor related protein complex 3 subunit sigma 1)
- AP3S2 (adaptor related protein complex 3 subunit sigma 2)
- BLTP1 (bridge-like lipid transfer protein family member 1)
- CANX (calnexin)
- CDK5 (cyclin dependent kinase 5)
- DNAJC6 (DnaJ heat shock protein family (Hsp40) member C6)
- FCHO2 (FCH and mu domain containing endocytic adaptor 2)
- GIT1 (GIT ArfGAP 1)
- GIT2 (GIT ArfGAP 2)
- NLGN3 (neuroligin 3)
- OPHN1 (oligophrenin 1)
- PACSIN1 (protein kinase C and casein kinase substrate in neurons 1)
- PIP5K1C (phosphatidylinositol-4-phosphate 5-kinase type 1 gamma)
- PLD2 (phospholipase D2)
- RAB3A (RAB3A, member RAS oncogene family)
- RAB5A (RAB5A, member RAS oncogene family)
- SNCA (synuclein alpha)
- SNCB (synuclein beta)
- SNCG (synuclein gamma)
- STON1 (stonin 1)
- STON2 (stonin 2)
- STX1A (syntaxin 1A)
- SYNJ1 (synaptojanin 1)
- SYNJ2 (synaptojanin 2)
- SYT7 (synaptotagmin 7)
- VAMP2 (vesicle associated membrane protein 2)
- WNT3A (Wnt family member 3A)
- WNT7A (Wnt family member 7A)

Set: synaptic vesicle recycling
The trafficking of synaptic vesicles from the pre-synaptic membrane so the vesicle can dock and prime for another round of exocytosis and neurotransmitter release. Recycling occurs after synaptic vesicle exocytosis, and is necessary to replenish presynaptic vesicle pools, sustain transmitter release and preserve the structural integrity of the presynaptic membrane. (Gene Ontology, GO_0036465)
Link: http://amigo.geneontology.org/amigo/term/GO:0036465
